Organism: Homo sapiens
Source: Human Phenotype Ontology gene annotations

Genes with this phenotype in their diseases (4):
- MOCOS (molybdenum cofactor sulfurase): xanthinuria type II (OMIM:603592, 3/3)
- MOCS1 (molybdenum cofactor synthesis 1): sulfite oxidase deficiency due to molybdenum cofactor deficiency type A (OMIM:252150)
- MOCS2 (molybdenum cofactor synthesis 2): sulfite oxidase deficiency due to molybdenum cofactor deficiency type B1 (OMIM:252160)
- MOCS3 (molybdenum cofactor synthesis 3): Molybdenum cofactor deficiency, type B2 (OMIM:621373, 1/1)

Phenotype: Increased urinary hypoxanthine level
The concentration of hypoxanthine in the urine, normalized for urine concentration, is above the upper limit of normal.
Identifier: HP:0011814
Parent terms: is a Abnormal urinary hypoxanthine level
